Organism: Aspergillus nidulans FGSC A4
Source: Gene Ontology annotations
Aspect: molecular function
Evidence codes: IBA biological aspect of ancestor

Genes annotated directly (1):
- cch1: enables, IBA

GO term: high voltage-gated calcium channel activity
Enables the transmembrane transfer of a calcium ion by a high voltage-gated channel. A high voltage-gated channel is a channel whose open state is dependent on high voltage across the membrane in which it is embedded.
Identifier: GO:0008331
Synonyms: high voltage gated calcium channel activity; high voltage-dependent calcium channel activity
Parent terms: is a voltage-gated calcium channel activity
